Organism: Homo sapiens
Source: ChEA3 tissue library, liver
Content: genes co-expressed with the factor in samples of this tissue

Co-expressed genes (300):
NECTIN2, EBF4, FOXP4, CAMSAP3, BCAM, CEACAM19, PRKCSH, SCAP, ALPK3, RRBP1, CLSTN3, LGI4, PKDCC, GPC3, PI4KAP2, NUCB1, MST1, CAPN12, CRELD1, AFP, PLEKHH1, BCORL1, HNRNPA1P27, RAB15, MOV10,
GGTLC5P, AFDN, RP5-1187M17.10, PTPN23, GGT3P, NINL, DAGLA, MAGED4B, CASK, DUSP9, AK4, IGSF3, CHKB-CPT1B, APBB1, CGN, PTOV1, SLC29A2, ACAP3, AP3D1, MANF, GGA3, RGL3, SPINK1, PHF8, RPRM,
IHH, PRSS46P, PDIA5, CNOT3, FMOD, LAMA1, PDCL3P4, ASXL1, MAGED1, DVL3, CXCL17, SLC26A11, CCDC120, SLC1A3, TSPYL2, SPINT1, ZMYM3, TBC1D3K, FYRD1, ZDHHC9, COL4A6, LMF2, SLC25A29, GATA4, PLXNB1,
FZD5, TOP3B, TRPV6, OCLN, TMEM94, MBD1, KLB, ZG16, CRELD2, HYOU1, VAT1, PDIA4, BRPF3, FLRT3, DIPK1B, RCC2P6, TMEM200B, GRIPAP1, SALL4, HSPA5, SYVN1, HSP90B1, P2RY6, NISCH, UBQLN4,
AKAP17A, CLDN6, VANGL2, SOAT2, RAB17, RP11-420K14.1, RFX6, LZTR1, PRSS45P, ZSCAN18, S100A13, CALR, SUPT5H, ESRP1, NECAB3, ADGRD1, XKRX, TYRO3, PGF, TESK1, ATP2A2, DNAJB11, PLXNA3, ZNF204P, NEU1,
SCMH1, PHLDB3, ST8SIA2, ISX, COL4A5, ZNF558, BICRA, LEMD2, PVR, FAM193B, MOGS, PDIA6, PGAP6, MERTK, ZNF761, SYTL5, APLP2, C1QL2, PPIL2, C5, VN1R51P, HDAC10, LAMB2, LL0XNC01-131B10.2, OTX2,
UNC93A, GBA2, PDIA3, AC226119.4, MARCHF9, MIA-RAB4B, LCN9, GUSB, BIN1, HS6ST2, WASH2P, BRSK1, MVB12B, BATF3, CXXC1, OOSP2, GPS1, LMTK3, CPT1B, DUSP13B, CLN3, SNTB1, STX3, MS4A18, GAK,
TMEM214, NR6A1, TFCP2L1, REEP1, F11R, PTPRM, GAS2L1P2, DOCK3, SMARCA1, JADE3, SIPA1L1, TRNP1, SYT6, DRAXINP1, FLRT2, HOOK3, ATXN2L, NR2F6, NEDD4L, NLRP2, SCYL1, GBF1, PI4KA, WASH6P, DCAF5,
PBX2, MYO3A, KDM5C, GOLM1, POFUT2, RP11-366M4.14, LTK, PPP1R12C, CDX2, ZBTB40, PLBD2, WDR6, DLGAP3, EPHB4, SREBF2, PABPC1L, SORBS3, UBA1, NFRKB, TBL1X, SLC22A23, HOOK2, SPSB1, EGFL8, RCBTB1,
FOXA1, H2AP, ADM2, OR8Q1P, NRBP2, TRIM3, CADM4, ERF, BRICD5, LSS, KCND1, EDA, MFGE8, ANAPC4, OFD1, PACSIN2, CBFA2T2, SKIC2, DMRTC1B, GYG2, CAPRIN2, CATSPERG, ALOX15B, SHISA5, TUBGCP6,
OCRL, SPHK2, HEPH, FAM220CP, RP3-407E4.2, MEGF8, ZNF768, ARHGAP33, CKB, PPP6R2, RBM6, RBM10, CLK2, MAST2, GANAB, FAM9A, ZIC3, HNRNPA1P64, CUL7, NSUN7, CDK11A, PARM1, YBX2, MAPK8IP3, FBN3,
MID1IP1, HMGB3P31, SETD5, CPSF4, PPP1R13B, SIN3B, DMAP1, MSTO1, GGA1, SEMA6A, SEMA6C, CRTC1, ENTREP2, TMEM50B, ZNF165, ZNF189, CD276, SBK1, GGTLC3, TBC1D3L, SLC39A7, MOSPD1, ATP9A, CC2D1A, TMEM150A

Transcription factor: TCF7L1 (transcription factor 7 like 1)
